Organism: Homo sapiens
Source: Gene Ontology annotations
Aspect: biological process
Evidence codes: IDA direct assay; IEA electronic annotation; ISS sequence or structural similarity; TAS traceable author statement

Genes annotated directly (10):
- AGRN (agrin): involved in, TAS PMID:9405491
- CHRM1 (cholinergic receptor muscarinic 1): involved in, TAS PMID:8139539; IEA
- CHRM2 (cholinergic receptor muscarinic 2): involved in, IDA PMID:24256733; IDA PMID:36690613
- CHRM4 (cholinergic receptor muscarinic 4): involved in, TAS PMID:3443095
- CHRM5 (cholinergic receptor muscarinic 5): involved in, TAS PMID:3272174
- GNA11 (G protein subunit alpha 11): involved in, ISS (occurs in pinealocyte)
- GNAQ (G protein subunit alpha q): involved in, ISS (occurs in pinealocyte)
- GNB1 (G protein subunit beta 1): involved in, TAS PMID:8717044
- PLCB1 (phospholipase C beta 1): involved in, ISS; IEA
- RGS10 (regulator of G protein signaling 10): involved in, IDA PMID:11443111

Genes annotated directly: involved in, ISS (4):
- GRK2 (G protein-coupled receptor kinase 2)
- CHRM3 (cholinergic receptor muscarinic 3)
- CDK5R1 (cyclin dependent kinase 5 regulatory subunit 1)
- RGS8 (regulator of G protein signaling 8)

Further genes annotated to more specific terms (6):
PRKCB HRH4 OPRM1 GNA15 HRH3 ITPR1

GO term: G protein-coupled acetylcholine receptor signaling pathway
A G protein-coupled receptor signaling pathway initiated by a ligand binding to an acetylcholine receptor on the surface of a target cell, and ends with regulation of a downstream cellular process, e.g. transcription.
Identifier: GO:0007213
Synonyms: acetylcholine receptor signalling, muscarinic pathway; G-protein coupled acetylcholine receptor signaling pathway; muscarinic acetylcholine receptor signaling pathway
Parent terms: is a G protein-coupled receptor signaling pathway; is a acetylcholine receptor signaling pathway
Child terms with annotated genes: adenylate cyclase-inhibiting G protein-coupled acetylcholine receptor signaling pathway (8); phospholipase C-activating G protein-coupled acetylcholine receptor signaling pathway (8)
